Organism: Homo sapiens
Source: MSigDB 2026.2.Hs, GO biological process

Members (300):
TNPO3, ADAR, RBM4, POM121, APOD, NSUN2, YWHAB, RBM33, PARK7, ELAVL1, DDX39B, XBP1, SNUPN, TNPO1, DDX19B, LZTS2, SP100, GPN3, HNRNPA1, RANBP2, RBM15B, RANBP6, EFCAB7, NCBP3, EGR2,
NUP214, TSC2, UPF1, EIF6, TARDBP, RANBP3, SSB, RGPD6, BAG3, PRKD1, PHB2, NUP62CL, FYTTD1, BCL3, LUZP4, FAM53B, NDC1, AKT1, PRKCD, CASC3, RANGAP1, XPO5, NXT1, BUD23, IPO13,
SARNP, TRAF3IP2, PTPN14, E2F3, SEH1L, SIRT6, SDAD1, IFI27, NEMF, RPS15, DDX39A, FAM170A, LEP, ZIC1, NUP160, NXT2, NUP210, AAAS, NUP133, DHX9, SMG5, RBM10, NXF5, SEC13, CFL1,
NFKBIA, WASHC4, SIRT7, GCKR, RAB23, IPO7, NUP107, POLDIP3, UFM1, PKD1, ANKLE1, FAM53A, KPNA6, MAVS, HCLS1, KPNA3, RAN, NUP153, HDAC3, POM121C, NUP88, MAGOH, STK4, BARD1, STAT3,
RANBP3L, THOC7, NUP42, IPO11, UHMK1, ASF1A, SUFU, NUP205, CDAN1, HIKESHI, CHP2, IWS1, NUTF2, KPNA2, TNPO2, CAMK1, FMR1, NUP54, EMD, GLE1, RBM22, NCBP1, THOC3, CCHCR1, ANP32B,
RGPD2, NUP58, TPR, RBM8A, NUP155, UPF2, AHCTF1, RGPD1, NEDD4, EIF4ENIF1, MLLT6, RANBP1, SPRN, CPSF6, IL33, GAS6, ERH, NUP50, MDM2, AGFG1, NXF3, APPL1, IL1B, SMG7, MALT1,
DMAP1, SEM1, KPNA1, THOC6, ZPR1, XPO7, HEATR3, CDH1, SMURF1, EIF4A3, LTV1, YWHAE, RANBP17, THOC5, FAM53C, JUP, CABP1, KPNA7, ASF1B, PIK3R2, TGFB1, STK3, DDX25, MCM3AP, NOP9,
THOC2, KPNA4, CETN2, MMP12, UBR5, DESI1, RGPD5, ANP32CP, NUP188, NCBP2L, NPM1, ALKBH5, RSRC1, SYK, NEAT1, XPOT, NOTCH1, XPO4, HNRNPA2B1, JAK2, AKIRIN2, STRADB, MAGOHB, CSE1L, TRIM28,
IPO8, BMP4, CDKN1A, RGPD3, GPN1, SUMO1, FERMT1, RGPD4, SMG1, ZC3H11B, CDK1, CHTOP, TMCO6, XPO1, TMEM53, DDX19A, SMG6, STRADA, ZC3H11A, CETN3, GSK3B, KHDRBS1, WNK1, LSG1, AKAP8L,
UBE2I, ECT2, THOC1, CDKN2A, RPL23, NPAP1, EIF4E, POM121L2, RAE1, IPO5, KPNB1, LINC01134, PTTG1IP, RITA1, SMAD3, HYAL2, RPAIN, EP300, NUP62, NMD3, FAM76B, PRP4K, NUP93, CDKN1B, CD36,
PIK3R1, ALYREF, NRDE2, PRICKLE1, CHP1, RGS14, NUP37, IPO4, TERT, ENY2, APPL2, IPO9, NXF2, ZC3H11D, ZC3H12A, RIOK2, NCBP2, FLNA, CALR, ANP32A, YTHDC1, MDFIC, CBLB, ATF2, FRAT1,
SFN, PABPN1, RAPGEF3, PHAX, NXF1, SETD2, HSP90AA1, NUP98, ZC3H11C, CITED1, SQSTM1, NUP43, HHEX, NXF2B, MX2, RGPD8, XPO6, NUP35, POM121B, PCID2, ATXN1, SRSF3, KPNA5, NUP85, PPP1R10

Gene list: GOBP_NUCLEAR_TRANSPORT
nuclear transport
Exact source: GO:0051169
